aortic arch 2
Danio rerio, Alliance of Genome Resources curated wild-type expression

Aortic arch that is part of pharyngeal arch 2. Aortic arch 2 is paired and is a vestigial structure.

Identifier: ZFA:0005006
Synonyms: AA2; hyoid aortic arch
Parent terms: is a aortic arch; part of pharyngeal arch 2
Aspect: zebrafish anatomy

Genes expressed here (1):
- nkx2-5 (NK2 homeobox 5): (Pharyngula:Prim-5, RNA in situ) PMID:33334861
